# arteriovenous malformation

Organism: Mus musculus
Source: Alliance of Genome Resources disease annotations
Evidence codes: IEA electronic annotation

A hemangioma that is characterized by a configuration of blood vessels that shunts arterial blood directly into veins by bypassing the capillary system.

Associated genes (27):
- Col1a1 (collagen, type I, alpha 1): marker via orthology, IEA based on Col1a1 (Rno)
- Mmp9 (matrix metallopeptidase 9): marker via orthology, IEA based on MMP9 (Hsa), Mmp9 (Rno)
- Mmp2 (matrix metallopeptidase 2): marker via orthology, IEA based on Mmp2 (Rno)
- Angpt2 (angiopoietin 2): marker via orthology, IEA based on Angpt2 (Rno)
- Mir10a (microRNA 10a): marker via orthology, IEA based on MIR10A (Hsa)
- Arrb2 (arrestin, beta 2): marker via orthology, IEA based on Arrb2 (Rno)
- Fgf2 (fibroblast growth factor 2): marker via orthology, IEA based on FGF2 (Hsa)
- Eng (endoglin): implicated via orthology, IEA based on ENG (Hsa)
- Glmn (glomulin, FKBP associated protein): implicated via orthology, IEA based on GLMN (Hsa)
- Map2 (microtubule-associated protein 2): marker via orthology, IEA based on Map2 (Rno)
- Mir210 (microRNA 210): marker via orthology, IEA based on MIR210 (Hsa)
- Nos3 (nitric oxide synthase 3, endothelial cell): marker via orthology, IEA based on Nos3 (Rno)
- Pik3ca (phosphatidylinositol-4,5-bisphosphate 3-kinase catalytic subunit alpha): implicated via orthology, IEA based on PIK3CA (Hsa)
- Vegfa (vascular endothelial growth factor A): marker via orthology, IEA based on VEGFA (Hsa), Vegfa (Rno)
- Rasa1 (RAS p21 protein activator 1): implicated via orthology, IEA based on RASA1 (Hsa)
- Acvrl1 (activin A receptor, type II-like 1): implicated via orthology, IEA based on acvrl1 (Dre)
- Mir214 (microRNA 214): marker via orthology, IEA based on MIR214 (Hsa)
- Mir193a (microRNA 193a): marker via orthology, IEA based on MIR193A (Hsa)
- Arrb1 (arrestin, beta 1): marker via orthology, IEA based on Arrb1 (Rno)
- Ace (angiotensin I converting enzyme): marker via orthology, IEA based on Ace (Rno)
- Ackr1 (atypical chemokine receptor 1): marker via orthology, IEA based on Ackr1 (Rno)
- Tek (TEK receptor tyrosine kinase): implicated via orthology, IEA based on TEK (Hsa)
- Des (desmin): marker via orthology, IEA based on Des (Rno)
- Mir486 (microRNA 486): marker via orthology, IEA based on MIR486-1 (Hsa)
- Mir34a (microRNA 34a): marker via orthology, IEA based on MIR34A (Hsa)
- Rbp4 (retinol binding protein 4, plasma): marker via orthology, IEA based on RBP4 (Hsa)
- Timp4 (tissue inhibitor of metalloproteinase 4): marker via orthology, IEA based on Timp4 (Rno)

Further genes annotated to more specific terms (9):
- Smad9 (SMAD family member 9)
- Sars1 (seryl-tRNA synthetase 1)
- Pitpnm3 (PITPNM family member 3)
- Il6 (interleukin 6)
- Notch4 (notch 4)
- Lemd3 (LEM domain containing 3)
- Kras (Kras proto-oncogene, GTPase)
- Kdr (kinase insert domain protein receptor)
- Flt1 (FMS-like tyrosine kinase 1)

Identifier: DOID:11294
Synonyms: arteriovenous hemangioma; arteriovenous malformations; cirsoid aneurysm; racemose aneurysm; racemose angioma; racemose hemangioma
Parent terms: is a hemangioma; is a Vascular Malformations
Child terms with annotated genes: multiple cutaneous and mucosal venous malformations (1); arteriovenous malformations of the brain (12)
